non-canonical Wnt signaling pathway
Homo sapiens, miEAA, miRPathDB GO Biological process mature

microRNAs (22):
- hsa-miR-331-3p
- hsa-miR-185-5p
- hsa-miR-195-5p
- hsa-miR-424-5p
- hsa-miR-224-5p
- hsa-miR-3150a-3p
- hsa-miR-99a-5p
- hsa-miR-212-3p
- hsa-miR-34c-3p
- hsa-miR-152-3p
- hsa-miR-101-3p
- hsa-miR-148a-3p
- hsa-miR-744-5p
- hsa-miR-493-3p
- hsa-miR-31-5p
- hsa-miR-497-5p
- hsa-miR-324-5p
- hsa-miR-6763-5p
- hsa-miR-103a-3p
- hsa-miR-574-3p
- hsa-miR-16-5p
- hsa-miR-221-3p
